Organism: Homo sapiens
Source: GenCC gene-disease validity submissions

Genes (1):
- CLDN10 (claudin 10): moderate (autosomal recessive, Ambry Genetics); strong (autosomal recessive, Labcorp Genetics (formerly Invitae)) PMID:28674042 PMID:28686597; supportive (autosomal recessive, Orphanet) PMID:28674042

Disease: HELIX syndrome
Identifier: MONDO:0060564
